Set: glossoptosis
Species: Homo sapiens
Database: Harmonizome dataset HPO Gene-Disease Associations
Description: Posterior displacement of the tongue into the pharynx, i.e., a tongue that is mislocalised posteriorly. (Human Phenotype Ontology, HP_0000162)
Link: http://compbio.charite.de/hpoweb/showterm?id=HP:0000162
Set type: phenotype
Association: gene-phenotype associations by mapping disease genes to disease phenotypes
Measurement: association by data aggregation

Genes (15):
- BPNT2 (3'(2'), 5'-bisphosphate nucleotidase 2)
- COL11A2 (collagen type XI alpha 2 chain)
- COL2A1 (collagen type II alpha 1 chain)
- EDN1 (endothelin 1)
- EIF4A3 (eukaryotic translation initiation factor 4A3)
- FIG4 (FIG4 phosphoinositide 5-phosphatase)
- FLNA (filamin A)
- GNAI3 (G protein subunit alpha i3)
- NFIX (nuclear factor I X)
- PLCB4 (phospholipase C beta 4)
- POLR1C (RNA polymerase I and III subunit C)
- POLR1D (RNA polymerase I and III subunit D)
- RBM10 (RNA binding motif protein 10)
- SOX9 (SRY-box transcription factor 9)
- TCOF1 (treacle ribosome biogenesis factor 1)
